# PD233719

Organism: Homo sapiens
Source: Probes & Drugs

Targets (7):
- ALDH1A1 (aldehyde dehydrogenase 1 family member A1): biochemical pActivity 4.4
- ALOX15 (arachidonate 15-lipoxygenase): biochemical pActivity 4.6
- AMPC: biochemical pActivity 5.55
- HSD17B10 (hydroxysteroid 17-beta dehydrogenase 10): biochemical pActivity 4.55
- KDM4E (lysine demethylase 4E): biochemical pActivity 4.8
- L3MBTL1 (L3MBTL histone methyl-lysine binding protein 1): biochemical pActivity 4.45
- MAPT (microtubule associated protein tau): biochemical pActivity 4.92
